Organism: Homo sapiens
Source: Harmonizome dataset GO Biological Process Annotations 2023
Set type: biological process
Association: gene-biological process associations from curated gene annotations
Measurement: association by literature curation

Genes (7):
- LDB1 (LIM domain binding 1)
- NUP107 (nucleoporin 107)
- NUP133 (nucleoporin 133)
- NUP155 (nucleoporin 155)
- NUP98 (nucleoporin 98 and 96 precursor)
- PCID2 (PCI domain containing 2)
- RAE1 (ribonucleic acid export 1)

Gene set: transcription-dependent tethering of RNA polymerase II gene DNA at nuclear periphery
The chromosome organization process in which the DNA sequence containing a gene transcribed by RNA polymerase II is maintained in a specific location at the nuclear periphery. In S. cerevisiae, this process involves cis-acting DNA sequences such as the TATA box and upstream activating sequence (UAS) elements, trans-acting transcriptional activators, and also the 3'-UTR of the transcript. (Gene Ontology, GO_0000972)
Link: http://amigo.geneontology.org/amigo/term/GO_0000972
